microRNA set: interleukin-5 receptor complex (GO:0005895)
Species: Homo sapiens
Database: miEAA, GO Annotations indirect mature

microRNAs (20):
- hsa-miR-885-5p
- hsa-miR-30a-5p
- hsa-miR-944
- hsa-miR-155-5p
- hsa-miR-3714
- hsa-miR-5197-3p
- hsa-miR-3119
- hsa-miR-4507
- hsa-miR-216b-3p
- hsa-miR-6839-3p
- hsa-miR-511-3p
- hsa-miR-6831-3p
- hsa-miR-548an
- hsa-miR-587
- hsa-miR-103a-3p
- hsa-miR-3942-5p
- hsa-miR-629-5p
- hsa-miR-26a-5p
- hsa-miR-3940-5p
- hsa-miR-4703-5p
